GO term: positive regulation of exit from mitosis
Species: Mus musculus
Database: Gene Ontology annotations
Description: Any process that activates or increases the rate of progression from anaphase/telophase (high mitotic CDK activity) to G1 (low mitotic CDK activity).
Identifier: GO:0031536
Synonyms: up regulation of exit from mitosis; up-regulation of exit from mitosis; upregulation of exit from mitosis
Parent terms: is a regulation of exit from mitosis; is a positive regulation of mitotic cell cycle phase transition
Regulates: positively regulates exit from mitosis
Aspect: biological process
Evidence codes: IDA direct assay; IEA electronic annotation; IMP mutant phenotype; ISO sequence orthology; ISS sequence or structural similarity

Genes annotated directly (7):
- Mir124a-2 (microRNA 124a-2): acts upstream of or within, IDA PMID:17403776
- Tgfb1 (transforming growth factor, beta 1): involved in, ISO; IEA
- Birc5 (baculoviral IAP repeat-containing 5): involved in, ISS; ISO
- Mir124a-3 (microRNA 124a-3): acts upstream of or within, IDA PMID:17403776
- Ube2c (ubiquitin-conjugating enzyme E2C): involved in, IEA; ISO
- Neurog1 (neurogenin 1): acts upstream of or within, IMP (positively regulates exit from mitosis) PMID:16145671
- Mir124a-1 (microRNA 124a-1): acts upstream of or within, IDA PMID:17403776
